# Dysgraphia

Organism: Homo sapiens
Source: Enrichr library DisGeNET
Set type: genes associated with a disease
Resource: https://www.disgenet.org

Genes (19):
BAZ1B, C9orf72, CHMP2B, CLIP2, ELN, GRN, GTF2I, GTF2IRD1, LIMK1, MAPT, PSEN1, RFC2, SQSTM1, TBL2, TMEM106B, TMEM240, TREM2, VCP, VPS13A
